Acetylcholine
Homo sapiens, Enrichr library IDG Drug Targets 2022

Set type: protein targets of a drug or compound
Resource: https://drugcentral.org/

Genes (12):
CHRM4, CHRNB2, CHRNA7, CHRM1, CHRNA2, CHRNA3, CHRNA4, CHRNB4, CHRM3, CHRM5, CHRND, CHRM2
